# RFX6 (regulatory factor X6)

Organism: Homo sapiens
Source: ChEA3 tissue library, fibroblast
Content: genes co-expressed with the factor in samples of this tissue

Co-expressed genes (300):
PROP1, REXO1L8P, RP5-837O21.2, OR52E3P, LLNLF-136C3.1, RP11-290L1.6, MTND4P20, RP11-159K7.1, GSTA10P, DUSP8P2, OR4G11P, RP1-142F18.2, PLEKHG7, ACTR3BP6, GPR45, SLC25A6P1, IL13, AC019178.3, GAPDHP52, ENPP7, VN1R87P, RP11-1223D19.5, RP11-191L9.5, AC008694.3, LHFPL3,
THAP12P6, KLK12, R3HDM2P2, SPATA31D1, DUX4L9, AC060834.2, TNRC18P3, PRAMEF33, TMEM252, POU4F2, RS1, TGM6, TRAF6P1, FGFBP2, RP11-417L14.1, NLRP4, CCDC179, MED15P6, RP11-333A23.2, CLEC6A, SLC22A7, U40455.1, DPPA5, MEIOSIN, FAM197Y8,
OR7E37P, HAO2, FIGNL2, SLC16A11, NF1P7, DLX5, GIMAP4, C1orf87, PNCK, SLC6A10P, DUSP8P1, CLEC12B, UCP3, NR1H4, TUBAL3, NRG2, VSIG8, RP11-885B4.2, WDR87, CYP1D1P, GABRA1, SH2D7, RP11-15K19.2, RPL23AP35, KRTAP4-16,
PCDH8P1, HS3ST4, SNX18P12, RBBP8P1, UPP2, RP11-350E12.5, FOXI2, TMCO5B, PRODH2, AC026369.1, PAH, DUX4, PHACTR3, NOXRED1, SUCLG2P4, SACK1B, ATP13A4, EXOC3L4, AFF2, FZD10, RP4-791K14.2, ANKRD34A, GARIN1B, ARHGAP30, UCN3,
DPEP3, MYO16, SPDYE7P, GAD2, AC112198.1, EPHA6, STAR, KLRK1, IFNL3P1, PURG, SETP22, FASLG, AC096664.1, BSN, RP11-54D18.2, RLIMP2, NTNG2, RP13-608F4.5, SACK1H, DLX3, GDF7, OR7E148P, PROCA1, RP1-296G17.3, ANKRD20A9P,
RD3, ADAMTS18, OTOA, PHB1P9, RP11-329N22.2, NKD2, NAA11, MTCO1P24, DGAT2, MESP2, CHRD, MAFA, SEZ6L, LMOD2, PKHD1L1, EMCN, ZNF837, POU3F3, USH2A, TNFRSF17, KLF15, TSPAN32, RP11-252A24.2, AC004019.10, RP5-928E24.4,
MUC6, PLB1, ERLIN2, SLITRK2, AICDA, SKOR2, VSX1, MEIG1, LRFN1, BRSK2, HS3ST2, GABRA3, AC009487.6, MICAL2, TBR1, LDLRAD4, PCBD2, RIPPLY3, OPRL1, PPIAL4G, PPP1R9A, ARK2C, ADPRHL1, SHISA9, NOVA1,
PCYT1B, CSPG5, RP11-638L3.4, GS1-309P15.4, ASIC4, AC008686.1, RAB26, MOBP, ANGPT4, MDGA2, RND1, IL31RA, VXN, IQCN, AC004386.4, CRB1, ABC7-42418200C9.1, MIR9-1HG, DYDC2, DMRTA1, CCDC170, PSD4, FOXO3B, FAM110D, PTPRO,
GDF5-AS1, FLRT1, ITPRID1, CCDC78, AC092638.2, SNTN, SLC12A1, DOK3, SPTSSB, ATP8A2, RASA4B, C1QC, CCL16, FAM180B, CTD-2062F14.2, KB-1980E6.2, ADRB3, ADRB1, MAS1, HNF1B, CD180, ADCYAP1R1, TMPRSS11B, SKIDA1, POM121L9P,
FOXB1, FAM124B, RP11-333E13.4, TCEANC, TRMT9B, PFN4, KCNJ16, CDC42BPG, GAN, YBX1P10, FUT2, NANOGP1, NMNAT2, AC026271.5, DCAKD, GSTO2, PXYLP1, HS3ST3B1, PAX6, SDK2, MICA, CD300E, ZNF688, RAB37, CCR6,
KDM6B, ADAM28, BX004987.1, DDX43, ASPA, BCL10, PPIE, DNAJB5P1, AC083899.1, SLC16A10, SENP2, AFMID, MSX1, CDH8, PAK5, ICA1, LASP1NB, ARHGAP4, TMEM41A, ZNF48, SAMD14, KDM3B, DOK2, SRARP, LMNTD1,
RPLP0P2, NAIF1, AC074141.3, DAPK2, LMX1B, SYT12, ETV3, GATM, DNAJB13, APOA2, CTC-479C5.12, SRRM4, RP11-822E23.6, UBE3D, TRAF3IP3, AQR, TEX2, SCLY, RIMS3, RP5-1187M17.10, BLTP3A, TDRD12, PROSER3, PEAK3, ITGAX
